# social behavior

Organism: Homo sapiens
Source: miEAA, miRPathDB GO Biological process mature

microRNAs (3):
- hsa-miR-144-3p
- hsa-miR-200c-3p
- hsa-miR-429
